Organism: Mus musculus (genes given as human orthologs)
Source: Harmonizome dataset MPO Gene-Phenotype Associations
Set type: phenotype
Association: gene-phenotype associations from phenotyping studies of knockout mice
Measurement: association by various assays depending on phenotype

Genes (19):
- BMAL1 (basic helix-loop-helix ARNT like 1)
- CEBPB (CCAAT enhancer binding protein beta)
- CLDN18 (claudin 18)
- CNOT3 (CCR4-NOT transcription complex subunit 3)
- CYP19A1 (cytochrome P450 family 19 subfamily A member 1)
- FOSL2 (FOS like 2, AP-1 transcription factor subunit)
- GNPTAB (N-acetylglucosamine-1-phosphate transferase subunits alpha and beta)
- GSK3B (glycogen synthase kinase 3 beta)
- IAPP (islet amyloid polypeptide)
- IL1B (interleukin 1 beta)
- IL1R1 (interleukin 1 receptor type 1)
- INPP4B (inositol polyphosphate-4-phosphatase type II B)
- LIF (LIF interleukin 6 family cytokine)
- NCOA1 (nuclear receptor coactivator 1)
- NLRP3 (NLR family pyrin domain containing 3)
- STAT1 (signal transducer and activator of transcription 1)
- TOB2 (transducer of ERBB2, 2)
- USP1 (ubiquitin specific peptidase 1)
- WWOX (WW domain containing oxidoreductase)

Gene set: increased bone resorption
Osteolysis refers to the destruction of bone through bone resorption with removal or loss of calcium. (Human Phenotype Ontology, HP_0002797)
Link: http://www.informatics.jax.org/searches/Phat.cgi?id=MP:0004992
